Organism: Homo sapiens
Source: miEAA, NPInter mature

microRNAs (6):
- hsa-miR-143-3p
- hsa-miR-146a-3p
- hsa-miR-146b-5p
- hsa-miR-4770
- hsa-miR-6088
- hsa-miR-7153-5p

microRNA set: SLC22A18
